Therapeutic Target Database, clinical trial target

Drugs by highest clinical status
Phase 1/2: LY3016859 (modulator)

Function: Stimulates EGFR and ERBB4 tyrosine phosphorylation. Contributes to inflammation, wound healing, tissue repair, and oocyte maturation by regulating angiogenesis and vascular remodeling and by stimulating cell proliferation. Ligand of the EGF receptor/EGFR and ERBB4.
Class: Growth factor
Synonyms: l=Epiregulin; Proepiregulin; EPR
Gene: EREG
Target: Epiregulin (EREG)
